Organism: Homo sapiens
Source: Probes & Drugs

Targets (4):
- HDAC1 (histone deacetylase 1): cellular pActivity 5.31
- HDAC11 (histone deacetylase 11): cellular pActivity 5.88
- HDAC6 (histone deacetylase 6): cellular pActivity 8.05
- HDAC8 (histone deacetylase 8): cellular pActivity 6.76

Compound: PD082349
